Organism: Aspergillus nidulans FGSC A4
Source: Gene Ontology annotations
Aspect: molecular function
Evidence codes: IBA biological aspect of ancestor

Genes annotated directly (1):
- ANIA_03195 (putative 2-ketogluconate transporter): enables, IBA

GO term: L-cysteine transmembrane transporter activity
Enables the transfer of L-cysteine from one side of a membrane to the other.
Identifier: GO:0033229
Parent terms: is a sulfur amino acid transmembrane transporter activity; is a neutral L-amino acid transmembrane transporter activity; is a L-amino acid transmembrane transporter activity
